Organism: Mus musculus
Source: Mouse Genome Informatics, Mammalian Phenotype annotations of single-gene genotypes (part 1 of 2)

Genes whose perturbation gives this phenotype (746):
- 2310061I04Rik: 2310061I04Rik<m1Ifd>/2310061I04Rik<m1Ifd> PMID:39631040
- 4930453N24Rik: 4930453N24Rik<din>/4930453N24Rik<din> PMID:8830097
- Abcb11: Abcb11<tm1Wng>/Abcb11<tm1Wng> PMID:11172067
- Acox1: Acox1<lampe1>/Acox1<lampe1> PMID:21760938
- Acp2: Acp2<nax>/Acp2<nax> PMID:15503243
- Acsl3: Acsl3<Gt(OST148301)Lex>/Acsl3<Gt(OST148301)Lex>
- Acss1: Acss1<tm1Jsak>/Acss1<tm1Jsak> PMID:19187775
- Actn4: Actn4<tm1Mrpk>/Actn4<tm1Mrpk> PMID:12782671
- Adam23: Adam23<tm1.2Mejr>/Adam23<tm1.2Mejr> PMID:36828548
- Adamtsl2: Adamtsl2<stb>/Adamtsl2<stb> PMID:5713631
- Adgrg6: Adgrg6<tm1Lex>/Adgrg6<tm1Lex> PMID:21613327
- Adk: Adk<tm1Bois>/Adk<tm1Bois> PMID:11997462
- Aebp1: Aebp1<tm1Hsro>/Aebp1<tm1Hsro> PMID:17299101
- ag: ag/ag
- Ahr: Ahr<tm1Gonz>/Ahr<tm1Gonz> PMID:7732381; Ahr<tm1Yfk>/Ahr<tm1Yfk> PMID:9427285; Ahr<tm1Bra>/Ahr<tm1Bra> PMID:8692887
- Aifm1: Aifm1<Hq>/Y PMID:18791645
- Ak7: Ak7<Tg(tetO-Hmox1)67Sami>/Ak7<Tg(tetO-Hmox1)67Sami> PMID:18776131
- Akt1: Akt1<tm1Hem>/Akt1<tm1Hem> PMID:12783884
- Alkbh1: Alkbh1<tm1Klng>/Alkbh1<tm1Klng> PMID:21072209
- Anapc7 (anaphase promoting complex subunit 7): Anapc7<tm1.1Azbi>/Anapc7<tm1.1Azbi> PMID:34942119
- Ank1: Ank1<M1Wlst>/Ank1<M1Wlst> PMID:21193012
- Ap1g1: Ap1g1<tm1Schu>/Ap1g1<+> PMID:10026148
- Ap1m2: Ap1m2<tm1.1Ohno>/Ap1m2<tm1.1Ohno> PMID:23684748
- Ap3d1: Ap3d1<mh>/Ap3d1<mh> PMID:4448900
- Apc: Apc<tm1Rfo>/Apc<tm1Rfo> PMID:10346819; Apc<Min>/Apc<+> PMID:12941845
- Apc2: Apc2<tm1Mno>/Apc2<tm1Mno> PMID:22573669
- Apex2: Apex2<tm1Yun>/Y PMID:15319281
- Apobec2: Apobec2<Gt(OST259634)Lex>/Apobec2<Gt(OST259634)Lex>
- Aqp1: Aqp1<tm1Ask>/Aqp1<tm1Ask> PMID:9468475; Aqp1<tm1Ask>/Aqp1<tm1Ask> PMID:10613915
- Aqp11: Aqp11<tm1Lex>/Aqp11<tm1Lex> PMID:16107722
- Aqp2: Aqp2<tm1.1Nlsn>/Aqp2<tm1.1Nlsn> PMID:16581908; Aqp2<cph>/Aqp2<cph> PMID:16641094
- Aqp5 (aquaporin 5): Aqp5<tm1Ask>/Aqp5<tm1Ask> PMID:10400615
- Arb2a: Arb2a<Tg(Tyr)TpNpin>/Arb2a<Tg(Tyr)TpNpin> PMID:29311329
- Arhgap1: Arhgap1<tm1Yizh>/Arhgap1<tm1Yizh> PMID:16157885
- Arid1b: Arid1b<em1Hzhu>/Arid1b<+> PMID:28695822
- Arid5b: Arid5b<tm1Pjh>/Arid5b<tm1Pjh> PMID:11483573; Arid5b<Gt(ROSA)75Sor>/Arid5b<Gt(ROSA)75Sor> PMID:17143286
- Arx (aristaless related homeobox): Arx<tm1Pgr>/Y PMID:14561778
- Asah1: Asah1<tm1Medin>/Asah1<tm1Medin> PMID:23681708
- Ash1l: Ash1l<Gt(AL0395)Wtsi>/Ash1l<Gt(AL0395)Wtsi> PMID:26333994
- Asl: Asl<tm1Brle>/Asl<tm1Brle> PMID:22081021
- Asxl2: Asxl2<Gt(AQ0356)Wtsi>/Asxl2<Gt(AQ0356)Wtsi> PMID:19270745
- Atf4: Atf4<tm1Tow>/Atf4<tm1Tow> PMID:11806972
- Atm: Atm<tm1Bal>/Atm<tm1Bal> PMID:8843194; Atm<tm1Fwa>/Atm<tm1Fwa> PMID:10716718; Atm<tm1Mfl>/Atm<tm1Mfl> PMID:11389091
- Atox1: Atox1<Gt(IRESBetageo)3Pgr>/Atox1<Gt(IRESBetageo)3Pgr> PMID:11391006
- Atp7a: Atp7a<Mo-Tohm>/Atp7a<+> PMID:16338116
- Atp7b: Atp7b<tm1Tcg>/Atp7b<tm1Tcg> PMID:10441329; Atp7b<tx>/Atp7b<tx> PMID:6863890
- Atp8a2: Atp8a2<agil>/Atp8a2<agil>; Atp8a2<agil-3J>/Atp8a2<agil-3J>
- Atp8b1: Atp8b1<tm1Nbf>/Atp8b1<tm1Nbf> PMID:14976163
- Atrn: Atrn<mg>/Atrn<mg> PMID:11514456; Atrn<mg-3J>/Atrn<mg-3J> PMID:11514456
- Axin2: Axin2<em1Fstl>/Axin2<em1Fstl> PMID:28875532; Axin2<em1Fstl>/Axin2<+> PMID:28875532
- B4galt1: B4galt1<tm1Yiw>/B4galt1<tm1Yiw> PMID:9155011; B4galt1<tm1Shur>/B4galt1<tm1Shur> PMID:9013935
- ba: ba/ba
- Bace1: Bace1<tm1Psa>/Bace1<tm1Psa> PMID:15987683
- Bag3: Bag3<Gt(OST16086)Lex>/Bag3<Gt(OST16086)Lex> PMID:16936253; Bag3<tm1.1Chen>/Bag3<tm1.1Chen> PMID:28737513; Bag3<tm1b(EUCOMM)Hmgu>/Bag3<tm1b(EUCOMM)Hmgu> PMID:28737513
- Bbs5: Bbs5<tm1a(EUCOMM)Wtsi>/Bbs5<tm1a(EUCOMM)Wtsi> PMID:33560420
- Bckdhb: Bckdhb<em1(IMPC)J>/Bckdhb<em1(IMPC)J> PMID:36880392
- Bckdk: Bckdk<Gt(VICT48)710Lex>/Bckdk<Gt(VICT48)710Lex> PMID:16875466
- Bcl2: Bcl2<tm1Sjk>/Bcl2<tm1Sjk> PMID:8402909; Bcl2<tm1Tsu>/Bcl2<tm1Tsu> PMID:7812968
- Bcl6: Bcl6<tm1Rdf>/Bcl6<tm1Rdf> PMID:9171827; Bcl6<tm2Rdf>/Bcl6<tm2Rdf> PMID:9171827; Bcl6<tm1Sdt>/Bcl6<tm1Sdt> PMID:17526724
- Bdnf: Bdnf<tm1Gdy>/Bdnf<tm1Gdy> PMID:7746324; Bdnf<tm1Tbn>/Bdnf<tm1Tbn> PMID:7568031
- bella: bella/bella PMID:22028674
- Blm: Blm<tm3Ches>/Blm<tm3Ches> PMID:14642567; Blm<tm1Ches>/Blm<tm3Brd> PMID:14642567
- Bmal1: Bmal1<tm1Bra>/Bmal1<tm1Bra> PMID:16847346
- Bmi1: Bmi1<tm1Brn>/Bmi1<tm1Brn> PMID:18366140
- Bnip3l (BCL2/adenovirus E1B interacting protein 3-like): Bnip3l<tm1.1Gwd>/Bnip3l<tm1.1Gwd> PMID:17420462
- Brca1: Brca1<tm2Arge>/Brca1<tm2Arge> PMID:11358863
- Brd4: Brd4<Gt(pGT1.8TM)ST132Nimr>/Brd4<+> PMID:11997514
- Brinp1: Brinp1<tm1.1Pib>/Brinp1<tm1.1Pib> PMID:27042284
- Bub1b: Bub1b<tm1Jvd>/Bub1b<tm1Jvd> PMID:15208629; Bub1b<tm1Jvd>/Bub1b<tm3.1Jvd> PMID:31738183; Bub1b<tm1Jvd>/Bub1b<tm1Jvd> PMID:27374329
- C1galt1c1: C1galt1c1<tm1.2Rdcu>/C1galt1c1<+> PMID:20439703
- Ca2: Car2<n>/Car2<n> PMID:3126501
- Cacna2d2: Cacna2d2<tm1Svi>/Cacna2d2<tm1Svi> PMID:15331424; Cacna2d2<du-td>/Cacna2d2<du-td> PMID:1195260; Cacna2d2<du>/Cacna2d2<du> PMID:4111750
- Cacnb4: Cacnb4<lh>/Cacnb4<lh>
- Camsap2 (calmodulin regulated spectrin-associated protein family, member 2): Camsap2<tm1Ltm>/Camsap2<tm1Ltm> PMID:30190432
- Cant1: Cant1<tm1.2Aros>/Cant1<tm1.2Aros> PMID:30439444
- Canx (calnexin): Canx<tm1.1Osb>/Canx<tm1.1Osb> PMID:26388295
- Cap2 (cyclase associated actin cytoskeleton regulatory protein 2): Cap2<tm1a(EUCOMM)Wtsi>/Cap2<tm1a(EUCOMM)Wtsi> PMID:26616005
- Cask: Cask<Tg(Bnlf1)1Wln>/Cask<Tg(Bnlf1)1Wln> PMID:8494785
- Casr: Casr<tm1Ces>/Casr<tm1Ces> PMID:7493018
- Cbs: Cbs<tm1Unc>/Cbs<tm1Unc> PMID:15386278
- Cc2d2a: Cc2d2a<tm1Asw>/Cc2d2a<tm1Asw> PMID:24947469
- Ccnd1: Ccnd1<tm1Wbg>/Ccnd1<tm1Wbg> PMID:15657434; Ccnd1<tm1Phin>/Ccnd1<tm1Phin> PMID:16413468; Ccnd1<tm1Wbg>/Ccnd1<tm1Wbg> PMID:10380928
- Ccno (cyclin O): Ccno<tm1b(EUCOMM)Wtsi>/Ccno<tm1b(EUCOMM)Wtsi> PMID:25712475
- Cd2ap: Cd2ap<tm1Shaw>/Cd2ap<tm1Shaw> PMID:10514378; Cd2ap<em1Irgu>/Cd2ap<em1Irgu> PMID:30612599
- Cdk10: Cdk10<tm1.2Kald>/Cdk10<tm1.2Kald> PMID:28886341
- Cdkn1c: Cdkn1c<tm1Kat>/Cdkn1c<+> PMID:19276117
- Cebpa: Cebpa<tm1Kgx>/Cebpa<tm1Kgx> PMID:8798745
- Cep63: Cep63<Gt(EUCE0251h11)Hmgu>/Cep63<Gt(EUCE0251h11)Hmgu> PMID:26158450
- Cfap65: Cfap65<em1Yqt>/Cfap65<em1Yqt> PMID:34231842
- Cfl2: Cfl2<tm1.1Itl>/Cfl2<tm1.1Itl> PMID:22343409
- Cftr: Cftr<tm1Unc>/Cftr<tm1Unc> PMID:15246977; Cftr<tm1Bay>/Cftr<tm1Bay> PMID:7505691; Cftr<tm1Hsc>/Cftr<tm1Hsc> PMID:8589719; 6 more
- Cga: Cga<tm1Sac>/Cga<tm1Sac> PMID:7544315
- Chaserr: Chaserr<em1Wei>/Chaserr<+> PMID:31704914; Chaserr<em2Wei>/Chaserr<+> PMID:31704914
- Chd2: Chd2<Gt(RRBO46)Byg>/Chd2<+> PMID:16810678; Chd2<Gt(RRBO46)Byg>/Chd2<+> PMID:18386809
- Chd7: Chd7<Coa1>/Chd7<+> PMID:22658483; Chd7<Ome>/Chd7<+> PMID:22539951; Chd7<Looper>/Chd7<+> PMID:24840056
- Chga: Chga<tm1Skmt>/Chga<tm1Skmt> PMID:16007257
- Cisd2: Cisd2<tm1Tfts>/Cisd2<tm1Tfts> PMID:19451219
- cl: cl/cl
- Clcn1: Clcn1<adr-mto8J>/Clcn1<adr-mto8J>; Clcn1<adr>/Clcn1<adr> PMID:10628777
- Clcn3: Clcn3<tm1Lamb>/Clcn3<tm1Lamb> PMID:12470859
- Clcn7: Clcn7<tm4.1Tjj>/Clcn7<tm4.1Tjj> PMID:20430974; Clcn7<tm1.1Lex>/Clcn7<tm1.1Lex> PMID:20448277; Clcn7<tm5.1Tjj>/Clcn7<tm5.1Tjj> PMID:24820037
- Clcnkb (chloride channel, voltage-sensitive Kb): Clcnkb<em1Haca>/Clcnkb<em1Haca> PMID:27421685; Clcnkb<tm1.1Doel>/Clcnkb<tm1.1Doel> PMID:27335120
- Cldn17: Cldn17<em#Prso>/Cldn17<em#Prso> PMID:35681477
- Cldn7: Cldn7<tm1Yche>/Cldn7<tm1Yche> PMID:19759267
- Clip2: Clip2<tm1.1Gal>/Clip2<tm1.1Gal> PMID:12195424; Clip2<tm1.1Gal>/Clip2<+> PMID:12195424
- Cnga2: Cnga2<tm1Mom>/Y PMID:10798394; Cnga2<tm1Mom>/Cnga2<tm1Mom> PMID:10798394
- Cnpy3: Cnpy3<tm1Kmiy>/Cnpy3<tm1Kmiy> PMID:17998391
- Col10a1: Col10a1<tm2.1Rpbh>/Col10a1<+> PMID:30010889; Col10a1<tm2.1Rpbh>/Col10a1<tm2.1Rpbh> PMID:30010889
- Col11a2: Col11a2<tm1Mne>/Col11a2<tm1Mne> PMID:11668593
- Col13a1: Col13a1<tm3.1Pih>/Col13a1<tm3.1Pih> PMID:20844119; Col13a1<tm3.1Pih>/Col13a1<tm3.1Pih> PMID:28369367
- Col17a1: Col17a1<tm1Shzu>/Col17a1<tm1Shzu> PMID:17322897; Col17a1<tm1Tiin>/Col17a1<tm1Tiin> PMID:22457199
- Colq: Colq<tm1Jrs>/Colq<tm1Jrs> PMID:10087275; Colq<tm2Jrs>/Colq<tm2Jrs> PMID:10087275
- Cpap: Cpap<tm1a(EUCOMM)Wtsi>/Cpap<tm1a(EUCOMM)Wtsi> PMID:23166506
- Creb3l1: Creb3l1<tm1Kaim>/Creb3l1<tm1Kaim> PMID:19767743
- Crebbp: Crebbp<tm1Dli>/Crebbp<+> PMID:10673499; Crebbp<tm1Sis>/Crebbp<+> PMID:9294190; Crebbp<tm2Pkb>/Crebbp<tm2Pkb> PMID:16237459
- Crhbp: Crhbp<tm1Afs>/Crhbp<tm1Afs> PMID:10500222
- Crtap (cartilage associated protein): Crtap<tm1Brle>/Crtap<tm1Brle> PMID:17055431
- Csf1: Csf1<op>/Csf1<op> PMID:11756160; Csf1<tm1.2Sabw>/Csf1<tm1.2Sabw> PMID:21958845
- Csf1r: Csf1r<tm1Ers>/Csf1r<tm1Ers> PMID:11756160
- Csf2 (colony stimulating factor 2 (granulocyte-macrophage)): Csf2<tm1Ard>/Csf2<tm1Ard> PMID:9915988
- Csgalnact1: Csgalnact1<tm1.1Migar>/Csgalnact1<tm1.1Migar> PMID:30459452; Csgalnact1<tm1.1Nari>/Csgalnact1<tm1.1Nari> PMID:21148564
- Csmd3: Csmd3<em1Yawa>/Csmd3<em1Yawa> PMID:35245678
- Cth: Cth<tm1Iish>/Cth<tm1Iish> PMID:20566639
- Ctsk: Ctsk<tm1Ypl>/Ctsk<tm1Ypl> PMID:17210673
- Ctsl: Ctsl<nkt>/Ctsl<nkt> PMID:10199917
- Cul4b: Cul4b<tm1.1Yxg>/Cul4b<+> PMID:22606329
- Cux1: Cux1<tm2Ejn>/Cux1<tm2Ejn> PMID:11839809; Cux1<tm1Mbu>/Cux1<tm1Mbu> PMID:11544187; Cux1<tm1Rhsc>/Cux1<tm1Rhsc> PMID:11739170
- Cwc27: Cwc27<tm1Lex>/Cwc27<tm1Lex>
- Cyp11a1: Cyp11a1<tm1Bcc>/Cyp11a1<tm1Bcc> PMID:12145347
- Cyp27b1: Cyp27b1<tm1Dgo>/Cyp27b1<tm1Dgo> PMID:11416220; Cyp27b1<tm1Star>/Cyp27b1<tm1Star> PMID:11416036; Cyp27b1<tm1Star>/Cyp27b1<tm1Star> PMID:15102089
- Cyp7a1: Cyp7a1<tm1Rus>/Cyp7a1<tm1Rus> PMID:8663429
- Dact3: Dact3<tm1.1Yegc>/Dact3<tm1.1Yegc> PMID:23580654
- Dazap1: Dazap1<tm1.2Pyen>/Dazap1<tm1.2Pyen> PMID:18669443
- Dbh: Dbh<tm1Rpa>/Dbh<tm1Rpa> PMID:7715704; Dbh<tm2(Th)Rpa>/Dbh<tm2(Th)Rpa> PMID:8548806
- Dbi: Dbi<tm1Smdp>/Dbi<tm1Smdp> PMID:21106527
- Dchs1: Dchs1<tm1.2Irv>/Dchs1<tm1.2Irv> PMID:21303848
- Ddc: Ddc<tm1.1Nwlh>/Ddc<tm1.1Nwlh> PMID:23275025
- Ddr1: Ddr1<tm1Wfv>/Ddr1<tm1Wfv> PMID:11283268
- Ddr2: Ddr2<tm1Kln>/Ddr2<tm1Kln> PMID:11375938
- Degs1 (delta 4-desaturase, sphingolipid 1): Degs1<Gt(OST368559)Lex>/Degs1<Gt(OST368559)Lex> PMID:17339025
- Dhcr24: Dhcr24<tm1Lex>/Dhcr24<tm1Lex> PMID:14684813
- Diaph1: Diaph1<tm1Asal>/Diaph1<tm1Asal> PMID:17699759
- Dio2: Dio2<tm1Vag>/Dio2<tm1Vag> PMID:11731615
- Dio3: Dio3<tm1Stg>/Dio3<tm1Stg> PMID:16410833
- Dip2a: Dip2a<tm2a(KOMP)Wtsi>/Dip2a<tm2a(KOMP)Wtsi> PMID:33184751
- Dlg5: Dlg5<tm1Vv>/Dlg5<tm1Vv> PMID:17765678
- Dlk1: Dlk1<tm1Hsul>/Dlk1<tm1Hsul> PMID:12101250; Dlk1<tm1Hsul>/Dlk1<+> PMID:12101250; Dlk1<tm1.2Jvs>/Dlk1<+> PMID:23059197
- Dmbx1 (diencephalon/mesencephalon homeobox 1): Dmbx1<tm1Bhr>/Dmbx1<tm1Bhr> PMID:15314164; Dmbx1<tm2Bhr>/Dmbx1<tm2Bhr> PMID:15314164
- Dmrta2: Dmrta2<tm1Ejbd>/Dmrta2<tm1Ejbd> PMID:22923088
- Dmtf1: Dmtf1<tm1Cjs>/Dmtf1<tm1Cjs> PMID:10898794
- Dnaaf2: Dnaaf2<tm1.1Mkis>/Dnaaf2<tm1.1Mkis> PMID:23525783
- Dnah5: Dnah5<Tg1Htz>/Dnah5<Tg1Htz> PMID:11912187
- Dnaja1: Dnaja1<tm1Kate>/Dnaja1<tm1Kate> PMID:15660130
- Dnajc11: Dnajc11<spc>/Dnajc11<spc> PMID:25111180
- Dnajc5: Dnajc5<tm1Sud>/Dnajc5<tm1Sud> PMID:15091340
- Dnm2: Dnm2<tm1.1Ics>/Dnm2<tm1.1Ics> PMID:20858595
- Dnmt1: Dnmt1<tm3Jae>/Dnmt1<tm2Enl> PMID:12702876
- Dnmt3a: Dnmt3a<tm1Enl>/Dnmt3a<tm1Enl> PMID:10555141; Dnmt3a<tm3.2Enl>/Dnmt3a<tm3.2Enl> PMID:15215868
- Drc1 (dynein regulatory complex subunit 1): Drc1<em1Mngx>/Drc1<em1Mngx> PMID:34169321; Drc1<em2Mngx>/Drc1<em2Mngx> PMID:34169321
- Drc2: Ccdc65<em11Gpt>/Ccdc65<em11Gpt> PMID:35844805
- Drd1: Drd1<tm1Jcd>/Drd1<tm1Jcd> PMID:7809078
- Drd2: Drd2<tm1Low>/Drd2<tm1Low> PMID:11897683
- Dscam: Dscam<del17>/Dscam<del17> PMID:21904980
- Dsg3: Dsg3<tm1Stan>/Dsg3<tm1Stan> PMID:9166409; Dsg3<sqk>/Dsg3<sqk> PMID:25542773
- Ebf2 (early B cell factor 2): Ebf2<tm1Ggc>/Ebf2<tm1Ggc> PMID:12466206; Ebf2<tm1.1Ggc>/Ebf2<tm1.1Ggc> PMID:16326388
- Edaradd: Edaradd<cr>/Edaradd<cr> PMID:24539712
- Edn2: Edn2<tm1Ywa>/Edn2<tm1Ywa> PMID:23676500
- Ednrb: Ednrb<tm1Ywa>/Ednrb<tm1Ywa> PMID:8001159
- Egfr: Egfr<tm1Mag>/Egfr<tm1Mag> PMID:7618084; Egfr<tm2(EGFR)Wag>/Egfr<tm2(EGFR)Wag> PMID:12925580; Egfr<wa2>/Egfr<Wa5> PMID:15366372
- Egr1: Egr1<tm1Pch>/Egr1<tm1Pch> PMID:9440815; Egr1<tm1Jmi>/Egr1<tm1Jmi> PMID:17420284
- Egr2: Egr2<tm1Pch>/Egr2<tm1Pch> PMID:7903221
- Ehmt1: Ehmt1<tm1Bzhu>/Ehmt1<tm1Bzhu> PMID:25637356
- Eif2ak3: Eif2ak3<tm1Dron>/Eif2ak3<tm1Dron> PMID:11430819; Eif2ak3<tm1Drc>/Eif2ak3<tm1Drc> PMID:11997520
- Eif2ak4: Eif2ak4<tm1Drc>/Eif2ak4<tm1Drc> PMID:15213227
- Eif3c: Eif3c<Xsl>/Eif3c<+>
- Eif4h: Eif4h<Gt(Ex279)Byg>/Eif4h<Gt(Ex279)Byg> PMID:22234171
- Elavl2: Elavl2<tm1.2Ysa>/Elavl2<tm1.2Ysa> PMID:31657143
- Elp1: Elp1<tm1.2Id>/Elp1<tm1.2Id> PMID:22922231
- Elp2 (elongator acetyltransferase complex subunit 2): Elp2<em2Bjw>/Elp2<em2Bjw> PMID:33976153
- Enpp1: Enpp1<ttw>/Enpp1<ttw> PMID:7344126
- Epcam: Epcam<tm1Hmd>/Epcam<tm1Hmd> PMID:22819673; Epcam<Gt(RST412)Byg>/Epcam<Gt(RST412)Byg> PMID:23209569; Epcam<tm1.2Msiv>/Epcam<tm1.2Msiv> PMID:24337010
- Epg5: Epg5<tm1Ygz>/Epg5<tm1Ygz> PMID:23479740
- Eps15l1: Eps15l1<tm1.1Noff>/Eps15l1<tm1.1Noff> PMID:30692166
- Erbb3: Erbb3<tm1.1(ERBB3)Mul>/Erbb3<tm1.1(ERBB3)Mul> PMID:22665265
- Ercc1: Ercc1<tm1Jhjh>/Ercc1<tm1Jhjh> PMID:17183314
- Ercc2: Ercc2<tm1Jhjh>/Ercc2<tm2(ERCC2)Jhjh> PMID:9651581; Ercc2<tm2(ERCC2)Jhjh>/Ercc2<tm2(ERCC2)Jhjh> PMID:17020410; Ercc2<tm2(ERCC2)Jhjh>/Ercc2<tm2Jmch> PMID:17020410; 1 more
- Ercc4: Ercc4<tm1Fwa>/Ercc4<tm1Fwa> PMID:14729965
- Ercc5: Ercc5<tm3Shm>/Ercc5<tm3Shm> PMID:15082767; Ercc5<tm1Shm>/Ercc5<tm1Shm> PMID:15082767; Ercc5<tm1Shm>/Ercc5<tm1Shm> PMID:10022922
- Ercc6: Ercc6<tm1Gvh>/Ercc6<tm1Gvh> PMID:17326724
- Ethe1: Ethe1<tm1.1Zev>/Ethe1<tm1.1Zev> PMID:19136963
- Ets1: Ets1<tm1Fwa>/Ets1<tm1Fwa> PMID:15384043
- Ewsr1: Ewsr1<tm1Sblee>/Ewsr1<tm1Sblee> PMID:17415412
- Ezr: Ezr<tm1Sats>/Ezr<tm1Sats> PMID:15809309
- Fam20c: Fam20c<tm1Lex>/Fam20c<tm1Lex> PMID:22732358
- Fanca: Fanca<tm1Wong>/Fanca<tm1Wong> PMID:12913077
- Fancb: Fancb<em1Shnk>/Fancb<em1Shnk> PMID:26123487
- Fancd2: Fancd2<tm1Hou>/Fancd2<tm1Hou> PMID:12893777; Fancd2<Gt(OST57859)Lex>/Fancd2<Gt(OST57859)Lex> PMID:19217432; Fancd2<em1Tzh>/Fancd2<em1Tzh> PMID:31078270
- Far1: Far1<em1(IMPC)Wtsi>/Far1<em1(IMPC)Wtsi> PMID:37039784
- Fbn2: Fbn2<mz>/Fbn2<mz> PMID:20161761
- Fbxl12: Fbxl12<tm1Kei>/Fbxl12<tm1Kei> PMID:26124079
- Fbxo41: Fbxo41<tm1(KOMP)Vlcg>/Fbxo41<tm1(KOMP)Vlcg> PMID:26063905
- Fech (ferrochelatase): Fech<m1Pas>/Fech<tm1.1(FECH*)Emi> PMID:28093505
- Fermt1: Fermt1<tm1Ref>/Fermt1<tm1Ref> PMID:19057668
- Fes: Fes<tm1Mcs>/Fes<tm1Mcs> PMID:11021537
- Fezf2: Fezf2<tm1Hibi>/Fezf2<tm1Hibi> PMID:15188439
- Fgf23: Fgf23<tm1Tyam>/Fgf23<tm1Tyam> PMID:14966565; Fgf23<tm1Blan>/Fgf23<tm1Blan> PMID:15579309
- Fgf9: Fgf9<Eks>/Fgf9<+> PMID:12140681
- Fgfr2 (fibroblast growth factor receptor 2): Fgfr2<tm2.3Dsn>/Fgfr2<+> PMID:11274405; Fgfr2<tm3.1Lni>/Fgfr2<tm3.1Lni> PMID:12135917; Fgfr2<tm3Ewj>/Fgfr2<+> PMID:22585574; 1 more
- Fig4: Fig4<plt1>/Fig4<plt1> PMID:23623387
- Fign: Fign<fi>/Fign<fi>
- Fkbp4: Fkbp4<tm1Shou>/Fkbp4<tm1Shou> PMID:17142810
- Flnb (filamin, beta): Flnb<tm1Vshn>/Flnb<tm1Vshn> PMID:17510210
- Fosl2: Fosl2<tm1Wag>/Fosl2<tm1Wag> PMID:15509771; Fosl2<tm2.1Wag>/Fosl2<tm2.1Wag> PMID:17607691
- Foxa1: Foxa1<tm1Gsc>/Foxa1<tm1Gsc> PMID:10049364; Foxa1<tm1Stf>/Foxa1<tm1Stf> PMID:10468578
- Foxb1: Foxb1<tm1Pgr>/Foxb1<tm1Pgr> PMID:9409663; Foxb1<tm1Sli>/Foxb1<tm1Sli> PMID:9136764
- Foxf2 (forkhead box F2): Foxf2<W174R>/Foxf2<W174R> PMID:22022403
- Foxj1: Foxj1<tm1Bph>/Foxj1<tm1Bph> PMID:9739041; Foxj1<tm1Slb>/Foxj1<tm1Slb> PMID:10873152
- Foxl1: Foxl1<tm1Khk>/Foxl1<tm1Khk> PMID:9203584
- Foxn1: Foxn1<nu>/Foxn1<nu> PMID:5980117
- Foxn3: Foxn3<Gt(XE749)Byg>/Foxn3<Gt(XE749)Byg> PMID:20691664
- Foxp2: Foxp2<tm1Bux>/Foxp2<tm1Bux> PMID:15983371; Foxp2<tm1Bux>/Foxp2<+> PMID:15983371; Foxp2<tm1Momo>/Foxp2<tm1Momo> PMID:18287060
- Foxp3: Foxp3<sf>/Y PMID:2320565
- fpw: fpw/fpw PMID:19513787
- Fras1: Fras1<rdf>/Fras1<rdf> PMID:26813283
- Fryl: Fryl<Gt(Ayu21-T312)Imeg>/Fryl<Gt(Ayu21-T312)Imeg> PMID:29409347
- Fto: Fto<tm1Urt>/Fto<tm1Urt> PMID:19234441; Fto<tm1.3Pzg>/Fto<tm1.3Pzg> PMID:21103374; Fto<tm1.2Pzg>/Fto<tm1.2Pzg> PMID:21103374
- Fus: Fus<tm1(DDIT3)Dron>/Fus<tm1(DDIT3)Dron> PMID:10654943
- Fut8: Fut8<tm1Nta>/Fut8<tm1Nta> PMID:16236725
- Fxr1: Fxr1<tm1Dln>/Fxr1<tm1Dln> PMID:15128702
- Fzd9: Fzd9<tm1Lex>/Fzd9<tm1Lex>
- G6pc1: G6pc1<tm1Jyc>/G6pc1<tm1Jyc> PMID:8640227; G6pc1<tm2.2Jyc>/G6pc1<tm2.2Jyc> PMID:19548314
- G6pc3: G6pc3<tm1Rmob>/G6pc3<tm1Rmob> PMID:17023421
- Gabrg2: Gabrg2<tm1.1(Gabrg2)Wwis>/Gabrg2<tm1.1(Gabrg2)Wwis> PMID:23457547
- Galnt3: Galnt3<tm1Mjec>/Galnt3<tm1Mjec> PMID:19213845; Galnt3<tm1Mjec>/Galnt3<+> PMID:19213845
- Galt: Galt<Gt(E285B04)Wrst>/Galt<Gt(E285B04)Wrst> PMID:24549051
- Gars1: Gars1<Nmf249>/Gars1<+>
- Gcg: Gcg<tm1Yhys>/Gcg<tm1Yhys> PMID:19819987
- Gch1: Gch1<em1Ypt>/Gch1<em1Ypt> PMID:30742839
- Gck: Gck<tm1Tka>/Gck<tm1Tka> PMID:8530440; Gck<m1Rge>/Gck<m1Rge> PMID:19952346
- Gdf6: Gdf6<tm1Lex>/Gdf6<tm1Lex>
- Gfi1 (growth factor independent 1 transcription repressor): Gfi1<tm1Sho>/Gfi1<tm1Sho> PMID:12441305
- Ggt1: Ggt1<tm1Zuk>/Ggt1<tm1Zuk> PMID:11089562
- Ghr: Ghr<tm1Arge>/Ghr<tm1Arge> PMID:11133160; Ghr<tm1Mwat>/Ghr<tm1Mwat> PMID:15601831; Ghr<tm1Mwat>/Ghr<+> PMID:15601831; 7 more
- Ghrh: Ghrh<tm1Salv>/Ghrh<tm1Salv> PMID:15155578
- Ghrhr: Ghrhr<lit>/Ghrhr<lit> PMID:1270792
- Gimap5: Gimap5<m1Btlr>/Gimap5<m1Btlr> PMID:20190135
- Gja1: Gja1<tm6.1(Gjb3)Kwi>/Gja1<tm6.1(Gjb3)Kwi> PMID:16449318; Gja1<tm7(Gja2)Kwi>/Gja1<tm7(Gja2)Kwi> PMID:17408477
- Gk: Gk<tm1Wjc>/Y PMID:9302256
- Glis3 (GLIS family zinc finger 3): Glis3<tm1Hiha>/Glis3<tm1Hiha> PMID:19481545; Glis3<tm1.2Chan>/Glis3<tm1.2Chan> PMID:21786021
- Gmnc: Gmnc<tm1a(KOMP)Wtsi>/Gmnc<tm1a(KOMP)Wtsi> PMID:26882546; Gmnc<tm1.1Strc>/Gmnc<tm1.1Strc> PMID:26933123
- Gnai2: Gnai2<tm1Lbi>/Gnai2<tm1Lbi> PMID:7663509; Gnai2<tm1Lbi>/Gnai2<tm1Lbi> PMID:8613481
- Gnas (GNAS complex locus): Gnas<Oedsml>/Gnas<+> PMID:11001929; Gnas<tm1Lsw>/Gnas<+> PMID:10712433
- Gnasas1: Gnasas1<tm1.1Hju>/Gnasas1<+> PMID:20427744
- Gnpat: Gnpat<tm1Just>/Gnpat<tm1Just> PMID:12874108
- Gnptab: Gnptab<nym>/Gnptab<nym> PMID:25107912; Gnptab<tm1Dkji>/Gnptab<tm1Dkji> PMID:26857995
- Gorasp2 (golgi reassembly stacking protein 2): Gorasp2<tm1.1Maal>/Gorasp2<tm1.1Maal> PMID:28617811
- Gpc3: Gpc3<tm1Arge>/Y PMID:11846487
- Grhl1: Grhl1<tm1Jane>/Grhl1<tm1Jane> PMID:18288204
- Gria2 (glutamate receptor, ionotropic, AMPA2 (alpha 2)): Gria2<tm1Rsp>/Gria2<+> PMID:7502080; Gria2<tm2Rsp>/Gria2<tm2Rsp> PMID:10195181
- Grin1: Grin1<tm2Blt>/Grin1<tm2Blt> PMID:10818139; Grin1<tm2.1Phs>/Grin1<+> PMID:10729336
- Gt(ROSA)26Sor: Gt(ROSA)26Sor<tm3.1(CAG-Il17a)Awai>/Gt(ROSA)26Sor<+> PMID:19075395; Gt(ROSA)26Sor<tm2.1(CAG-PSTPIP1*)Dtg>/Gt(ROSA)26Sor<+> PMID:23293022; Gt(ROSA)26Sor<tm1.1(DUX4*)Plj>/Gt(ROSA)26Sor<+> PMID:29415061
- Gtf2ird1 (general transcription factor II I repeat domain-containing 1): Gtf2ird1<Gt(XE465)Byg>/Gtf2ird1<+> PMID:19109438; Gtf2ird1<Tg(Alb1-Myc)166.8Sst>/Gtf2ird1<Tg(Alb1-Myc)166.8Sst> PMID:22652393; Gtf2ird1<Tg(Alb1-Myc)166.8Sst>/Gtf2ird1<+> PMID:22652393
- Gucy1b1: Gucy1b1<tm1.1Frb>/Gucy1b1<tm1.1Frb> PMID:17452643
- Gulo: Gulo<tm1Mae>/Gulo<tm1Mae> PMID:10639167
- Gusb: Gusb<tm1Sly>/Gusb<tm1Sly> PMID:12403825; Gusb<tm4Sly>/Gusb<tm4Sly> PMID:12700165; Gusb<mps-2J>/Gusb<mps-2J> PMID:11228259
- H2-Ab1: H2-Ab1<b-tm1Doi>/H2-Ab1<b-tm1Doi> PMID:1909605
- H2ax: H2ax<tm1Nus>/H2ax<tm1Nus> PMID:11934988
- H3f3a: H3f3a<Gt(ROSABetageo)14E7Ev>/H3f3a<Gt(ROSABetageo)14E7Ev> PMID:10556297
- Hacd2: Hacd2<tm1a(EUCOMM)Hmgu>/Hacd2<tm1a(EUCOMM)Hmgu> PMID:36693621
- Haglr: Haglr<tm1Vlcg>/Haglr<tm1Vlcg> PMID:24381249
- Hap1: Hap1<tm1Id>/Hap1<tm1Id> PMID:15496430; Hap1<tm1Id>/Hap1<tm2Id> PMID:15496430; Hap1<tm2Id>/Hap1<tm2Id> PMID:15496430
- Hax1 (HCLS1 associated X-1): Hax1<tm1.1Gach>/Hax1<tm1.1Gach> PMID:20865787
- Hba-x: Hba-x<tm1Led>/Hba-x<tm1Led> PMID:9242562
- Helt: Helt<tm1Wrst>/Helt<tm1Wrst> PMID:16968817
- Hey2: Hey2<tm1Gess>/Hey2<tm1Gess> PMID:12372253; Hey2<tm1Mtc>/Hey2<tm1Mtc> PMID:12454287; Hey2<tm1Kkb>/Hey2<tm1Kkb> PMID:15297376
- Hgs: Hgs<tn>/Hgs<tn> PMID:6024256
- Hip1 (huntingtin interacting protein 1): Hip1<tm1Hay>/Hip1<tm1Hay> PMID:12839988
- Hmga2: Hmga2<pg>/Hmga2<pg> PMID:14794889; Hmga2<em1Sson>/Hmga2<em1Sson> PMID:34878116
- Hmgb1: Hmgb1<tm1Meb>/Hmgb1<tm1Meb> PMID:10391216
- Hmx2 (H6 homeobox 2): Hmx3/Hmx2<tm3Tlu>/Hmx3/Hmx2<tm3Tlu> PMID:15363417
- Hmx3: Hmx3<tm1Ebo>/Hmx3<tm1Ebo> PMID:9389661; Hmx3/Hmx2<tm3Tlu>/Hmx3/Hmx2<tm3Tlu> PMID:15363417
- Hnf1a: Hnf1a<tm1Mya>/Hnf1a<tm1Mya> PMID:8598044; Hnf1a<tm2Mya>/Hnf1a<tm2Mya> PMID:8598044
- Hnrnpu: Hnrnpu<em1Frk>/Hnrnpu<+> PMID:37782669
- Hoxa13: Hoxa13<Hd>/Hoxa13<Hd>
- Hoxa2: Hoxa2<tm1Fmr>/Hoxa2<tm1Fmr> PMID:12412013
- Hoxa5: Hoxa5<tm1Rob>/Hoxa5<tm1Rob> PMID:12815622; Hoxa5<tm1Rob>/Hoxa5<tm1Rob> PMID:9441679
- Hoxb8: Hoxb8<tm1.1Jdes>/Hoxb8<tm1.1Jdes> PMID:10559485; Hoxb8<tm1Jdes>/Hoxb8<tm1Jdes> PMID:10559485
- Hoxc9: Hoxc9<tm1Hsu>/Hoxc9<tm1Hsu> PMID:7547473
- Hp1bp3: Hp1bp3<tm1a(EUCOMM)Wtsi>/Hp1bp3<tm1a(EUCOMM)Wtsi> PMID:25662603
- hpc: hpc/hpc PMID:6841964
- Hs6st1: Hs6st1<tm1Kkm>/Hs6st1<tm1Kkm> PMID:17405882; Hs6st1<tm1.1Wvc>/Hs6st1<tm1.1Wvc> PMID:18196599
- Hsd17b2: Hsd17b2<tm1Mpo>/Hsd17b2<tm1Mpo> PMID:18048640
- Hsd17b4: Hsd17b4<tm1Baes>/Hsd17b4<tm1Baes> PMID:10748062
- Hsd3b7: Hsd3b7<tm1Rus>/Hsd3b7<tm1Rus> PMID:17601774
- Hsf1: Hsf1<tm1Ijb>/Hsf1<tm1Ijb> PMID:10545106
- Htr2c: Htr2c<tm1Knk>/Y PMID:19036977; Htr2c<tm1.1Eme>/Y PMID:20394819; Htr2c<tm1.1Eme>/Htr2c<+> PMID:20394819; 1 more
- Htra2: Htra2<mnd2>/Htra2<mnd2> PMID:8325640; Htra2<mnd2>/Htra2<mnd2> PMID:9806835; Htra2<mnd2>/Htra2<mnd2> PMID:12009762; 1 more
- Hydin: Hydin<hy3>/Hydin<hy3>; Hydin<hy3>/Hydin<hy3> PMID:18250199
- Id2: Id2<tm1Yyk>/Id2<tm1Yyk> PMID:10067894
- Id4: Id4<tm1Fsky>/Id4<tm1Fsky> PMID:20628571
- Idua (iduronidase, alpha-L): Idua<tm1Clk>/Idua<tm1Clk> PMID:9660052
- Ifih1: Ifih1<Rgsc422>/Ifih1<Rgsc422> PMID:24530055; Ifih1<Rgsc422>/Ifih1<+> PMID:24530055
- Ift80: Ift80<Gt(AN0245)Wtsi>/Ift80<Gt(AN0245)Wtsi> PMID:21227999
- Ift88: Ift88<Tg737Rpw>/Ift88<Tg737Rpw> PMID:8191288
- Igf1: Igf1<tm1Arge>/Igf1<tm1Arge> PMID:8402901; Igf1<tm1Arge>/Igf1<tm1Arge> PMID:11567053; Igf1<tm2Arge>/Igf1<tm2Arge> PMID:19033454; 1 more
- Igf1r: Igf1r<tm1Mhz>/Igf1r<tm1Mhz> PMID:10875258
- Igf2: Igf2<tm1Snha>/Igf2<+> PMID:21148188
- Igf2bp1: Igf2bp1<Gt(OST33739)Lex>/Igf2bp1<Gt(OST33739)Lex> PMID:15121863
- Ikbkg: Ikbkg<tm1Mpa>/Ikbkg<+> PMID:10911992
- Il10: Il10<tm1Cgn>/Il10<tm1Cgn> PMID:8402911
- Il1rn: Il1rn<tm1Yiw>/Il1rn<tm1Yiw> PMID:9565638
- Inpp4a: Inpp4a<tm1Tsak>/Inpp4a<tm1Tsak> PMID:20463662
- Inpp5d: Inpp5d<el20>/Inpp5d<el20> PMID:21421839
- Inppl1: Phox2a/Inppl1<tm1Ssch>/Phox2a/Inppl1<tm1Ssch> PMID:11343120
- Ins2: Ins2<tm1Delt>/Ins2<+> PMID:15587270; Ins2<Akita>/Ins2<+> PMID:9133560
- Insr (insulin receptor): Insr<tm1Shs>/Insr<tm1Shs> PMID:15713666
- Intu: Intu<dtm>/Intu<dtm> PMID:25774014
- Ip6k1: Ip6k1<tm1.1Snyd>/Ip6k1<tm1.1Snyd> PMID:18268345
- Iqsec2: Iqsec2<em1Frk>/Y PMID:31978606
- Irf2bp2: Irf2bp2<Gt(IST11591C1)Tigm>/Irf2bp2<Gt(IST11591C1)Tigm> PMID:26593974
- Irs1: Irs1<tm1Jos>/Irs1<tm1Jos> PMID:12502742; Irs1<tm1Tka>/Irs1<tm1Tka> PMID:7969452; Irs1<mpc178H>/Irs1<mpc178H> PMID:27534441
- Irs4: Irs4<tm1Lhd>/Y PMID:10644546
- Itga9: Itga9<tm1Des>/Itga9<tm1Des> PMID:10866676
- Itpa: Itpa<tm1Skmi>/Itpa<tm1Skmi> PMID:19498443
- Itpkb: Itpkb<tm1Ssch>/Itpkb<tm1Ssch> PMID:14517551
- Itsn1: Itsn1<tm1.1Mapr>/Itsn1<tm1.1Mapr> PMID:18676989; Itsn1<tm2.1Mapr>/Itsn1<tm2.1Mapr> PMID:18676989; Itsn1<Gt(pT1ATGBetageo)1Ruiz>/Itsn1<Gt(pT1ATGBetageo)1Ruiz> PMID:23447614
- Jam3: Jam3<tm1Rha>/Jam3<tm1Rha> PMID:23029139; Jam3<tm1Lex>/Jam3<tm1Lex> PMID:19533782
- Jund: Jund<tm1Mya>/Jund<tm1Mya> PMID:10654608
- Kalrn: Kalrn<tm2.1Npl>/Kalrn<tm2.1Npl> PMID:23116210
- Kat6b: Kat6b<Gt(pKC199)1Pgr>/Kat6b<Gt(pKC199)1Pgr> PMID:10821753
- Kbtbd2 (kelch repeat and BTB (POZ) domain containing 2): Kbtbd2<m1Btlr>/Kbtbd2<m1Btlr> PMID:27708159
- Kcna2 (potassium voltage-gated channel, shaker-related subfamily, member 2): Kcna2<Pgu>/Kcna2<Pgu> PMID:20696761
- Kcnj1: Kcnj1<tm1Ges>/Kcnj1<tm1Ges> PMID:12122007
- Kcnj10: Kcnj10<tm1Lst>/Kcnj10<tm1Lst> PMID:10908613; Kcnj10<tm1Lst>/Kcnj10<tm1Lst> PMID:19420365
- Kdm3b: Kdm3b<tm1Jxu>/Kdm3b<tm1Jxu> PMID:25892958
- Kdm6a: Kdm6a<tm1b(EUCOMM)Jae>/Y PMID:22826230
- Keap1: Keap1<tm1Mym>/Keap1<tm1Mym> PMID:14517554
- Kif19a: Kif19a<tm1Noh>/Kif19a<tm1Noh> PMID:23168168
- Kif26a: Kif26a<tm1.1Noh>/Kif26a<tm1.1Noh> PMID:19914172
- Kit: Kit<W-19H>/Kit<+> PMID:6510711
- Kitl: Kitl<Sl>/Kitl<Sl-d> PMID:15765184
- Kl: Kl<kl>/Kl<kl> PMID:9363890; Kl<tm1Yin>/Kl<tm1Yin> PMID:14528024; Kl<kl>/Kl<kl> PMID:12475907; 4 more
- Klhl40: Klhl40<tm1(KOMP)Vlcg>/Klhl40<tm1(KOMP)Vlcg> PMID:24960163
- Klk4: Klk4<tm1.1Jpsi>/Klk4<tm1.1Jpsi> PMID:19578120
- Kmt2a: Kmt2a<tm1Sjk>/Kmt2a<+> PMID:7477409
- Kmt2c: Kmt2c<tm1.1Jwle>/Kmt2c<tm1.1Jwle> PMID:17021013
- Kmt2e: Kmt2e<tm1Nik>/Kmt2e<tm1Nik> PMID:18818388
- Kpna6 (karyopherin subunit alpha 6): Kpna6<Gt(AJ0609)Wtsi>/Kpna6<Gt(AJ0609)Wtsi> PMID:34473250; Kpna6<tm1Bdr>/Kpna6<tm1Bdr> PMID:34473250
- Krt4: Krt4<Bcc1>/Krt4<Bcc1> PMID:16858417
- Krt6a: Krt6a/Krt6b<tm1Cou>/Krt6a/Krt6b<tm1Cou> PMID:10953016
- Krt6b: Krt6a/Krt6b<tm1Cou>/Krt6a/Krt6b<tm1Cou> PMID:10953016
- l15R9: l15R9<1R>/l15R9<1R>
- Lama2: Lama2<tm1Stk>/Lama2<tm1Stk> PMID:9326364; Lama2<dy>/Lama2<dy> PMID:12044978
- Lamb2 (laminin, beta 2): Lamb2<tm1Jrs>/Lamb2<tm1Jrs> PMID:7670489
- Large1: Large1<myd>/Large1<myd> PMID:939913
- Lats1: Lats1<tm1Noj>/Lats1<tm1Noj> PMID:23230145
- Lbr: Lbr<ic>/Lbr<ic>; Lbr<ic-J>/Lbr<ic-J> PMID:17403717
- Ldb3: Ldb3<tm6.2Chen>/Ldb3<tm6.2Chen> PMID:21303826
- Lgi1: Lgi1<tm1Mafu>/Lgi1<tm1Mafu> PMID:20133599; Lgi1<tm1.1Ics>/Lgi1<tm1.1Ics> PMID:20659958
- Lgi4: Lgi4<tm1Sjm>/Lgi4<tm1Sjm> PMID:21068328
- Lgr4: Lgr4<Gt(pU-21)1Kymm>/Lgr4<Gt(pU-21)1Kymm> PMID:17079737; Lgr4<tm1.2Knis>/Lgr4<tm1.2Knis> PMID:16785743
- Lhx3 (LIM homeobox protein 3): Lhx3<tm1.1Sjr>/Lhx3<tm1.1Sjr> PMID:21149718
- Lif: Lif<tm1Stw>/Lif<tm1Stw> PMID:1522892
- Lig1: Lig1<tm3Dwm>/Lig1<tm3Dwm> PMID:12124343
- Lig4 (ligase IV, DNA, ATP-dependent): Lig4<tiny>/Lig4<tiny> PMID:17554302; Lig4<tm2.1Fwa>/Lig4<tm2.1Fwa> PMID:20133615
- Lmna: Lmna<tm1Stw>/Lmna<tm1Stw> PMID:10579712; Lmna<tm2Stw>/Lmna<tm2Stw> PMID:12748643; Lmna<tm1Gbon>/Lmna<tm1Gbon> PMID:15548545; 8 more
- Lmod3: Lmod3<em1Eno>/Lmod3<em1Eno> PMID:25774500; Lmod3<Tn(pb-Act-RFP)1.1Zhu>/Lmod3<Tn(pb-Act-RFP)1.1Zhu> PMID:26035871
- Lncpint: Lncpint<tm1Vlcg>/Lncpint<tm1Vlcg> PMID:25909911; Lncpint<tm1Vlcg>/Lncpint<+> PMID:25909911
- Lpar1: Lpar1<tm1Jch>/Lpar1<tm1Jch> PMID:11087877
- Lrp6: Lrp6<Cd>/Lrp6<Cd>
- Lrrc4b: Lrrc4b<tm1Lex>/Lrrc4b<tm1Lex> PMID:31166939
- Lrrc8a: Lrrc8a<tm1.1Geha>/Lrrc8a<tm1.1Geha> PMID:24752297
- Ltbp3: Ltbp3<tm1Bdvc>/Ltbp3<tm1Bdvc> PMID:11790802; Ltbp3<m1Btlr>/Ltbp3<m1Btlr>
- Mad2l1bp: Mad2l1bp<tm1.2Itl>/Mad2l1bp<tm1.2Itl> PMID:27374329
- Mad2l2: Mad2l2<tm1.1Mpz>/Mad2l2<tm1.1Mpz> PMID:24009519
- Maf1 (MAF1 homolog, negative regulator of RNA polymerase III): Maf1<tm1.1Lnh>/Maf1<tm1.1Lnh> PMID:25934505
- Mafa (MAF bZIP transcription factor A): Mafa<tm1Staka>/Mafa<tm1Staka> PMID:15923615
- Magi2: Magi2<tm1Key>/Magi2<tm1Key> PMID:25271328
- Maml1: Maml1<tm1Mkit>/Maml1<tm1Mkit> PMID:17535917
- Manf: Manf<tm1a(KOMP)Wtsi>/Manf<tm1a(KOMP)Wtsi> PMID:24726366
- Mapt: Mapt<tm1(Mecp2)Jae>/Mapt<tm1(Mecp2)Jae> PMID:15069197
- Mark2: Mark2<Gt(pSABetageo)38Bss>/Mark2<Gt(pSABetageo)38Bss> PMID:10491259; Mark2<Gt(pSABetageo)38Bss>/Mark2<+> PMID:10491259; Mark2<tm1Hpw>/Mark2<tm1Hpw> PMID:11287624
- Mbd5: Mbd5<tm1.2Gxu>/Mbd5<tm1.2Gxu> PMID:23077600
- Mcoln1: Mcoln1<tm1Asoy>/Mcoln1<tm1Asoy> PMID:21111738
- Mdc1 (mediator of DNA damage checkpoint 1): Mdc1<Gt(OST441263)Lex>/Mdc1<Gt(OST441263)Lex> PMID:16427009
- Mecom (MDS1 and EVI1 complex locus): Mecom<tm1Aspe>/Mecom<tm1Aspe> PMID:21666053
- Mecp2: Mecp2<tm1Pplt>/0 PMID:16467389; Mecp2<tm1Pplt>/Y PMID:16467389
- Med1 (mediator complex subunit 1): Med1<tm1Rgr>/Med1<tm1Rgr> PMID:10882104; Med1<tm1Rgr>/Med1<+> PMID:10882104
- Mefv: Mefv<tm3.1(MEFV)Chae>/Mefv<tm3.1(MEFV)Chae> PMID:21600797; Mefv<tm4.1(MEFV)Chae>/Mefv<tm4.1(MEFV)Chae> PMID:21600797; Mefv<tm5.1(MEFV)Chae>/Mefv<tm5.1(MEFV)Chae> PMID:21600797
- Meg3: Meg3<tm1Kono>/Meg3<+> PMID:19264764
- Met: Met<tm2Cpo>/Met<tm2Cpo> PMID:8898205
- Mex3a: Mex3a<tm1.1(KOMP)Vlcg>/Mex3a<tm1.1(KOMP)Vlcg> PMID:32052574
- Mex3c: Mex3c<Gt(DD0642)Wtsi>/Mex3c<Gt(DD0642)Wtsi> PMID:22357625
- Mgp: Mgp<tm1Kry>/Mgp<tm1Kry> PMID:9052783
- Mhdasma6: Mhdasma6/?
- Minute: Minute/Minute<+> PMID:11001929
- Mir127: Mir127<tm1.1Acfs>/Mir127<+> PMID:26138477
- Mir140 (microRNA 140): Mir140<tm1.1Asah>/Mir140<tm1.1Asah> PMID:20466812; Mir140<tm1.1Tkob>/Mir140<tm1.1Tkob> PMID:21576357
- Mirc33: Mirc33<em1Smoc>/Mirc33<em1Smoc> PMID:34135859
- Mirc36: Mirc36<tm1.1Jcav>/Mirc36<+> PMID:25124681
- Mmp16: Mmp16<tm1Khol>/Mmp16<tm1Khol> PMID:18022611
- Mmp2: Mmp2<tm1Ito>/Mmp2<tm1Ito> PMID:9278386
- Mmut: Mmut<tm1Cpv>/Mmut<tm1Cpv> PMID:19088183; Mmut<tm1.1Mrb>/Mmut<tm1.1Mrb> PMID:27519416; Mmut<tm1Pai>/Mmut<tm1.1Mrb> PMID:27519416; 2 more
- Mocos: Mocos<em2(IMPC)Ics>/Mocos<em2(IMPC)Ics> PMID:35372998
- Mocs2: Mocs2<tm1(KOMP)Vlcg>/Mocs2<tm1(KOMP)Vlcg> PMID:27138983
- Mpzl3: Mpzl3<rc>/Mpzl3<rc> PMID:15482472
- mt-Co1 (cytochrome c oxidase I, mitochondrial): mt-Co1<m1Jiha> PMID:16449238
- mt-Rnr2: mt-Rnr2<m1Dwa> PMID:11106380
- Mtf2: Mtf2<Gt(XD143)Byg>/Mtf2<Gt(XD143)Byg> PMID:17266133
- Mthfr: Mthfr<tm1Rzn>/Mthfr<tm1Rzn> PMID:11181567
- Mtm1 (X-linked myotubular myopathy gene 1): Mtm1<tm1.1Jman>/Y PMID:12391329
- Muc5b: Muc5b<tm1.2Evns>/Muc5b<tm1.2Evns> PMID:24317696
- Mybl1: Mybl1<tm1Epr>/Mybl1<tm1Epr> PMID:9109487
- Myc: Myc<tm1Atp>/Myc<+> PMID:11742404
- Myo9a: Myo9a<tm1.2Bah>/Myo9a<tm1.2Bah> PMID:19828736

Phenotype: postnatal growth retardation
slow or limited development after birth
Identifier: MP:0001732
Synonyms: decreased growth rate; reduced growth rate; retarded growth after birth; stunted growth
Parent terms: is a abnormal postnatal growth
Child terms with annotated genes: slow postnatal weight gain (201)
